# Act5C (Actin 5C) (part 1 of 2)

Organism: Drosophila melanogaster
Source: TFLink, small- and large-scale evidence

Targets (5265):
Oga, CG7148, p47, ND-B18, tal-3A, Tsp42Ea, CG11353, kn, CG10584, swm, Orc4, Plekhm1, Wdfy2, PIG-Q, T48, stc, NUCB1, CG11367, CG14440, wrd, CG10237-RC, Hr39, CG43191, Debcl, gro,
sno, Sirt4, Chc, Ucp4A, Daxx, CG14441, bru-3-RA, TAF1C-like, CG9902, sug, CG15528, CG14351-RA, PolrMT, CG31759-RC, CG31928, RecQ5-RB, ldbr, Hmt-1, scb, CG2224, CG34355, wun2, eIF4G2, Graf, CG11396,
rdx, Sumo, Cpr, Rlip, Fbxl4, CG33523, CG9799, CG1809, CG10859, Desat1, gce-RA, bbg, Grp170, SF1-RA, CG14969, rictor, ABCD, mus301, Dus4, Patj, Wnk, SP1173, Gef26-RC, TfIIEbeta, thoc5,
NaCP60E, eIF4H1, regucalcin-RD, CG14990, PTP-ER, Gp150-RC, CG5535, AGBE-RA, CG14879, jumu, Syn2-RE, cue, RpL7A, CG31287-RA, CG11279-RA, Pfrx-RA, CG8046, elav, AP-1-2beta, Mlf, APC7, CG3698, CG11035, Rbp9, CG7381,
emb, l(2)05714-RB, ec, ct, Rack1, Rad23, CG13970, CG33170-RA, Mesh1, galectin-RA, mdy, mIF2, Arf6, rhea-RA, CG42819, Rbp6, CG42321-RH, Tmem214, Prestin-RA, CG18135-RD, Gagr, cer, RpS17, CG15213, Grip75,
CG31998, Epg5, alien, mmy, Galphao, CG31759, l(2)k09913, CG13326, SF1, Noa36, Girdin, Cht2, ast, Grasp65, CG45085, ken, CG33047, CycA, Tpst, squ, CG10853, pcm, CG6766, gol, CG1648,
Phyhd1, Dus2, GstE11, woc, CG4853, CG2641, CG18004-RA, Srp14, CG32741-RA, Mef2, CG9171, HLH54F, mask, Vha16-5, fl(2)d, Fpgs1, CG10874, aos, CG13907, APP-BP1, dm1, B4, Trl, Fkbp14, Coq6,
RpS25, mRpL12, noc, Pgant6, dpr19, Wdr62, Nup153, crm, MAPk-Ak2, CG5455, eEF1alpha1, LTV1, CG12391, Atg17, CG32487, CG34339-RB, Mcm2, vlc, pbl, CG33695, Cp38, Lrr47, Ubi-p63E, CG3764, f-cup,
Abp1, CG13001, klar, Rbfox1, nwk, shps, CG4238, Dis3, CG12219, CG30379, ire-1-RC, gw, CG11638-RA, MED31, Tmhs, Tim22, Cypl, CG43736, noi, Exn, RpL18, ScsbetaG, CG9018, RAF2, CG14562,
nod, Pmi, CG13776, Cyp4e2, goe, WASp, Sur-8, CG32452-RB, Polr2I, blot-RB, Prp8, PAN2, CG15533-RA, Fib, cathD, CG8301, Sce, Proc-R, Mic26-27, pAbp, CG30387-RG, Alg13, opa1-like-RA, Klp10A, CG44194,
hppy, pgant10, Secp43, cv-2, chm-RA, CG4615, Nt5a, mbc, ND-B22, SC35-RB, RpL23, Rab32, CG4619, CG14182, CG13088-RA, ChLD3, Mipp2, RpS14b, Eip74EF, aop, CG9663, Stam, CG15160, IPIP, Esyt2,
Spn, RapGAP1, Ugt36D1, Den1, CG13667, Psa, CG33941, Gp150, eyg-RA, CG8490, H, CG4004, CG13896, CG30096, ash2, Sodh2, eEF1beta, l(3)80Fg, anne, rgr, BcDNA.GH05582, CG15390, RIOK2, Sap-r, CG11788,
Meics, Echs1, RpL30, CG10011, CG43739, RpL32, Atpalpha, Zip89B, Alh-RI, CG5080, NK7.1, CG14795, CG14610, solo, ebo, CG5577, tai-RA, Zw, Gk1, Spps, CG14200, CG13970-RA, sea, nAChRbeta3, ergic53,
Src64B, rols, CG9067, Rpt4-RA, Agpat4, GlnRS, CheA56a, GalT1, CG13239, CG42245-RA, CG7029, alpha-Est5, CG18528, Src42A, Nop56, Nup58, htk, JIL-1, Rcd-1, Ctf4, Cndp2, CG33969, CG10098, gdl-ORF39, CG8187,
Strump, CG13398, CG5966, apt-RB, CG32685-RC, NANS, CG10731-RA, CG9798, Gga, CG6689, CG4872, ph-d-RB, mia-RA, CG5273, a10, vig2, Nup358, CG31626-RB, ndl, CG11279, skpB-RA, CG18135-RC, Cenp-C, Spase22-23, Ugt316A1,
Reps, SsRbeta, Drak, Dp, CG15097, CG11963-RB, IM18, CG13689, sofe, osi, CG43155, RhoGAP18B, CG5134, CG12676-RA, UBL3, CG7326, glu, kkv, pippin, CG32763-RA, CG4866, CG10057, CG11362, Orc2, Vav,
CG10139, wgn, Khc, CG5292, IRSp53, CG13101, Toll-7, Nf-YB, CG9030, CG9467, alt, BEAF-32-RA, l(2)05287, CG7656, CG3651, CG34133, Btnd, Lapsyn, Socs36E, P5CDh1, Col4a1, Hr4, CG6726, TTLL4B, AnxB9,
RpL36, CG10026, PolZ2, babos, mRpL47, Ran, Reg-5, CG17209-RC, Dph2, CG4496, ATPsynO, Miga, sicily, Serinc, larp, Liprin-beta, eIF2Balpha, cib, Mvl, COX7C, Kdm5, ras, Nadk2, Pgant5, CG12929-RA,
Sas10, CG42245, Sgt1, HIP-R, hfp, BTBD9, su(Hw), pes, CG11885, RpL28, CG31033-RB, SCAR, Cdc5, CG33181-RD, Ubc6, CG10466, COX6B, Hen1, PGAP5, cwo, Xbp1, BORCS6, CG6470, CG5056, Cpes,
CG6908, Acsl-RA, gudu, Meltrin, rg, Kr-h1, ifc, Inos, CG2887, Spn28Db, Spc25, CG31886, blot, Fer2LCH, CG5888, grsm, PNUTS, rhea, CG8366, Su(var)2-10-RI, CG7914, olf186-M, eIF5, tea, gh06087,
CG40045-RA, CG9784, bero, ssp3, roq, Dlip3, CG14210, lost, RpL29, CG17327, stai-RB, Pgant4, Aasdh, ACC, Usp12-46, Pka-C3, CG7900, Kpc1, poe, cora, Sardh, Scgbeta, CG31245, Arpc4, Nhe3,
Reph, ND-B14.5A, Pex16, CG42361, eff, CG33017-RB, PDCD-5, vir, CG30094-RA, CG14971, Dredd, wap, CG7692, rogdi, RhoGDI, CG14780-RA, eIF3f1, pelo, CG15706, mre11, Egfr, CG17691-RA, kuk-RB, CG15362, CG4942,
dgo, Ubqn, Fum1, CG33256-RA, qkr54B, Argk1, CG32158-RE, EMRE, Tap42, CG6325, CG4860, CG32313, wapl, Set, His4:CG31611, FoxK, CG31883-RA, mip120, CG7744, Wdr92, Fem-1, CG8500, hebe, CG5674, r,
CG43796, CG14207, Shawn, Trxr1, CG2162, Rsbp15, psq, CG1965, CG6700, Orp8, CG4294, CG5822, mei-9, CG3226, Ir60e, CG6154, cpb, CG10600, robo1, CG13631, CG45084, CG1275, SdhC, CtsL4, Timp,
Sap130, CG8204, Polr2C, crb, RagC-D, asp, Fancd2, Sxl, CG33170, Diap2, rpk-RA, RpL17, Sf3a1, exo84-RA, aqz, Dcr-2, bel, dnt, lectin-22C, velo, EMC1, puc, CG4839, CG31710, CG9480,
prod, Synd, Tbc1d8-9, mRpL18, c(3)G, Dolk, Nup214, RhoGAP19D, Akr1B, CG12730, Roe1, CG14786-RA, CG33138-RA, Try29F, CG17786, PolE1, Act42A, CG5068, tws, Optix, LanA, scra, Tusp, Jasper, Tret1-1,
Polr1E, U2af38, gkt, Sgf29, PIG-F, jvl, tkv, Mms19, ZAP3, CG9304, CG7945, stwl, mfas-RG, cl, mia, Clamp, Grip, Jhe2, CG10260-RB, form3-RA, CG42516, mor, stv, CG4882, CG2260,
CG3939, CG14852-RA, Hip1, CG15482, CG9406, ND-AGGG, CG34359-RC, CCT3, Cpr72Eb, E3, adp, CG11423-RA, Appl, eIF1, PDZ-GEF, ERp60, disco, Mkrn1, CG4676, sktl, CG6015, Sec61beta, Nthl1, Pop1, wb,
Ntf-2r, sas, yrt, tamo, CG15432, CG15312, Pgi, Rpt6, trn-RA, CASK, CG13045, Bet5, Rab26, slv, CG34315, CG32573-RA, osp, jim, Gtp-bp, SNF4Agamma, snama, CalpB, CstF64, CG32100, Clc,
HPS4, Hexo2, Cand1, ema, Nt5b, RpS15, psidin, Nup54, CG15445, eyg, Gnpat, yellow-c, Alr, CSN7, CG13692, UQCR-Q, CG1360, Rilpl, Nmnat, SdhB, Vps8, Pp1-87B, uncNacbeta, CG3632, mRpS26,
Sgt, shop, dro6-RA, Sec63, mRpL50, Txl, bib, RanGAP, CG2852, CG6126, CG5004, Rh4, BicD, BOD1, Polr2M, Nacalpha, jub, CG1703, CG11714, CG13366-RB, CG32147, AQP, Spn42Da, CG17574, mfrn,
Dp1, ND-ASHI, Tfb4, CG7011, CG31998-RA, Osbp, CG10663, zormin, ed-RA, CG18659-RA, inaE, CG13806, CG32536, CG8671, dsd-RA, Arpc5, Gr22f, CG15208, CG15460-RB, arm, crol, dpa, PolI, CG31123, CG32541-RA,
Su(z)2, Pak3, eIF3b, CG11655, GILT1, Crk, CG4404, CG8401, Hrb27C, Ahcy, Ntan1, Ipk1, CG42671, Polr1A, CG46385, Pngl, S6k, CG12010, CG8185, Rbbp5, CG42819-RA, CG14561, CG5199, CG33171-RE, CG4831,
Psf3, CG6923, Vps16A, Mfap1, dom, CG13630, Mur11Da, srp, CG5664, lola, CG43102, Tti1, CG9966, ems, CG6144, CG7322, sac, CG42535-RA, E2f1, D1, Vps13B, CG30051-RC, did, RpL35A, dah,
CG8051, CG13123, CG7824, CG14341, CG10249-RJ, Ack-like, Itpr, glob1, Klp31E, Atx2, Ubc4, zip, CG32717-RA, UQCR-14, CG8003, spel1, CG11838-RB, hts, wisp, rump, Chchd3, stck, east-RB, kis, CG11095,
Alp12, CG17754-RA, CG14545, CG42361-RA, Dcp-1, Egm, ReepB, Cnx99A, CG7536, mms4, Cyp6a16, CG1847, RanBPM, fz3, chn, ND-19, RpL27, Naglu, CG1142, TTLL5, CG12708, TfIIEalpha, lic, Hsp70Ab, Dfd,
Dph5, trbd, CG30323, pigs, ss, l(1)G0469, CG8728, dmt, CG30427-RC, CG33679-RA, CG12075, Rint1, Pat1, Cdc42, CG10517, CG10433, CG15083, Pex2, BubR1, cg, Rfx-RA, Gapdh1, CG12299, unc-4, MAN1,
meigo, CG34269-RA, Alg10, RpS10b, VhaM9.7-b, Opbp, CG3407, bic, oc, Trpm, phr6-4, Not3, Cubn2, Npc2b, sta, IFT43, CG32483, Sdr, fwd, Fdh, Caf1-180, CG31388-RA, CG7460, CG2493, EndoGI,
Cp110-RC, spin, Polr3A, CG7275, CG44245, CG15561, nuf, Tsen54, CG11980, Smg5, gce, CG7110, ova, P5cr, TfIIS, p130CAS, erm, CG1671, CG17242, CG5823, stai, CG32521-RA, Hira, mus81, PolG2,
Cdk2, mRpL33, CG10444, spi, mtTFB1, RYBP, CG13560, CG15609-RE, Hou, CG13998-RA, vfl-RB, CG31516, spg, Cipc, CG6685, Six4, CG44088, Ccdc56, CG33635-RA, tapas, mfas, Ns3, CG11964, me31B, GstE2,
Tim10, BcDNA.GH05095, eco, CG11444, mora, Axs, ND-18, alpha-Est10, CG33960-RB, Ccm3, hth, Scsalpha1, del, GXIVsPLA2, Act5C, Snp, SmD3, Keap1, CG18262, Ssl1, bun, SNRPG, CG3862, CG3735, Snx1,
PhKgamma, Cdk1, fuz, Nrx-IV, CG45100, CG30020, CG42699, CG3566, CG10237, BckdhB, U2af50, BcDNA.GH04637, CG3520, Kr-h2, CG32099, CG8312, CG10355, Ric, Son, CG10232, lncRNA:CR32368, Rhp, IP3K1-RA, Dpit47, Hsp67Bc,
CG9175, Ocrl, Eno, CG8272, Sfmbt, CG12863-RA, trr, didum-RC, CG33453, Mi-2, Adk2, Hsp70Aa, M1BP, lin-52, CG12772-RA, by, E2f2, Bub1, Moe, CG30022, Tes, CG11123, CG9084, Shc, CG15784,
CG9300, Mmp2, Raf, CG16972, Sep4-RG, csw, Sry-delta, eEF1delta, Arpc1, moody, fz2, Cyt-c-p, Dis3-RA, CG10764, ItgaPS5, Cpr66D, wg, HDAC4-RB, sba, CG14860, CG10338, CG4119, mim, D19B, CG42371,
loco, CG11808, Indy, nrv2, jigr1, CG32428-RA, Sbds, CG17834, CG4678, mirr, Sfxn1-3, CG31141, ZnT63C, VhaAC39-2, CG15912, CG12849, CG7101, ssh, borr, ClC-a, ND-39, Pdp1, CG5541, ND-20, rasp,
RfC4, Dhx15, Rac2, CG12541, Sirt7, jar, Spn55B, Syn2, CG6482, eIF4A, Fer1HCH-RB, hyd, fng, CG5174, CG32104, Larp4B, Dip-B, asrij, cerv, CG31111, CG9752, CG5191, ksh, CG12617-RA, blow-RB,
corto, kay, Eglp1, CG3277, CG16804, Ten-m, lace, Ehbp1, Apc, COX7B, CG10405, Taf7, Vm32E, RtcB, Mtr3, usp, otk2, Ac76E, ave, Actn3, MED14, mod, CG32816, CG31974, ens,
katanin-60-RA, Sam-S, rdgB, Pgd, CG11241, CG33791, mura, Hsc70-5, NSD, Pfdn5, yuri, Imp, tsh, BcDNA.LD23371, Pka-R1, Golgin84, Sox14, Mst36Fa-RA, CG12868, CG5808, Exo70, toc, path, BcDNA.LD22679, CG12171,
DCTN2-p50, CG33513-RC, CG34159, Flacc, dgt5, zf30C, CG15117, Dh44, mRpS7, CG5364, CG45086, Kots, CG18870, Arl4, CG11523, CG30346, dally, Pdss2, CG17323-RA, mthl7, CG4291, CG1492, hyx, CG43346, BcDNA,
RpS30, CG14130, ck, grn, Bx42, CG2201, CG14778, hdm, CG11414, ReepA, Cirl, Rs1, sbb, CG3036, Lac, CysRS, Rae1, p38b, CCT1, PGRP-LD, Arf4, PAN3, Psf2, pho, Apt1,
Sc2, PolE2, CG2921, ArfGAP3, mthl2, Pop5, CG43103-RA, Ptp52F, shg, ro, ph-p, sob, dod, SppL, CG1620, mol, CG4972, CG11870-RC, bora, CG7091, sun, Rh5, Atet, CG10737, CG11935,
Mrgn1, CG33493-RA, Archease, CG7168, RPA1, nmd, Ino80, Atg1, CG31126, Atg16, CG6565, gs, polybromo, NiPp1, GstO1, pod1, CG15930, unc-119, CG5707, Sptr, BcDNA:LD21794, mys, CG11426, Rcc1, AlkB,
CAP, galectin, CG5245, CG32104-RB, CG10959, Su(var)3-9, Sas-4, l(3)72Dn, VhaM9.7-c, CG11601, cmb, fzr, Drsl6, CG7871, AdamTS-A, CG34199, Tina-1, SCAR-RA, SKIP, ND-B16.6, CG18622, PEK, Gen, CheB42c, CG32425,
Mical, CG32473-RC, CG11454, MED8, Ak1, Roc2, CG5854, Rm62, CG11756, Setx, tkv-RC, D19A, Ncc69, CG46312, CG9581, CG31041, CG45099, bol, CG30377-RA, TRAM, CG10333, Gdh, ced-6, tgo, foi,
CG30005-RA, Vps20-RA, CG11257, Spp, Dlic, RpS10a, Arp10, CG12977-RA, CG34417, CG44774, CG6329, CG31808-RC, Mgat3, COX4, CG4611, Liprin-alpha, exu, Srg3, CG1983, PIG-N, RpS16, SkpB, Syx1A, zfh2, Syp,
CG5390, didum, msps, rempA, Utx, Lrp4, trbl, Gem2, Ccdc114, CG43182, sfl, CG40191, CG10543, CHES-1-like, kst, a6, CG30440, eya, Cortactin, MnM, Kdm3, Stim, Rsph1, M7BP, CYLD,
Hexim, homer, zetaCOP-RA, Mob4, CG30427, CG12560, Prestin, levy, Pgam5, ebi, Rpt4, CG46314, ND-51L1, eIF2alpha, Orc3, blo, HERC2, Nup98-96, bsf, CG11920, CG13998, mfas-RK, CG8861, CG6983, CG14053,
CG32069, Irc, Samtor, Fkbp39, CG3436, l(1)G0196, CG5250, CG9915, CG3894, ATP7, Dip2-RA, pk, CG10509, Sc2-RA, Dek-RC, CG6574, Eps-15, Mnn1, gem, Sfxn2, ena, esg, His2Av, CG6805, pigeon,
CG11790, drongo, CG14641, PGAP1, CG12091, CG32278, E(Pc), shn-RC, Orc1, CG5274, CG6005, eas, CG6287, sano, CG15717, FASN1, side-V, CG42709, I-2, CG8726, CG2909, Bacc, CG1663, CG33725, CG2993,
CG4975, lmgB, Fam92, CG13339-RA, CG9933, CG12877, Grip71, cass, Ugt35D1, Drgx, Nrg, RanBP3, ATPsynB, CG42389-RG, CG2712, CG8677, CG12128-RA, CG33181, CG30091-RA, Agpat2, Fgop2, Nup43, kraken, CG31751, dsx,
Rip11, Gyc76C, NP15.6, Nurf-38, CG42747, Aldh-RA, ci, Z600, Rrp42, Pcif1, Tdrd3, Dhit, numb, LPCAT, Prp18, CG6294, flw, CG46306, RecQ4, bin3, Ykt6, CG17734-RB, Dgp-1, l(2)05714, P5cr-2,
CG13585, ND-49, vg, Hml, CG17490, CG32221, Not1, CG6191, CG14200-RA, CG1371, Doa, Dgkepsilon, Sucb-RA, CG3594, WDR79, CG4927, CAHbeta, CG15747, CG2991, TER94, Hph, Fuca, Ssu72, Myb, IleRS,
Agps, BORCS5, CG33275-RC, Fas1, rush, CG15514, CG3253, mRpS16, Capr, CG42388-RF, Cct5-RB, CG2017, CG31436, Scm, CG11844-RB, CG32679, bug, ctp, Fas2, caup, Snx16, PLCXD, IP3K1, p130CAS-RA, CG3702,
hang, janB, CG1927, CG12128, bc10, CG33203, CG17090-RA, fab1, CDK2AP1, Cip4, Elys, CG13893, chic, anchor, CG31292-RA, vib, vri, wake, Sirup, Naxe, Ziz, Irbp18, Anp, CG34021, CG5087,
Gyg, Adhr, ND-B14.5B, Mrp4, CycB3, CG7208, CG15739, ana1, STUB1, Tsp42Ef, Sec71, CG7492, Lon, ATPsynE, be, SRPK-RA, Mbs, Drsl1, 128up, CG15814, UQCR-C2, CG10479, spidey, CG11857, dup,
Idgf4, CSN4, CheB42c-RA, toc-RF, elm, CG18081, Su(var)2-HP2, jagn, CG6333, Gbs-70E, l(3)82Fd-RN, lmgA, IntS6, CG34308, CG1416, CG1628, CG33632, CG3225, glec, CG3419, CG5001, CG34015, mRpS6, Mlh1, CG9344,
Claspin, dls, tmod-RA, Mco3, CG9517, Vha55, Ip6k, Su(P), CG8531, CG12929-RB, zpg, SRPK-RB, CG9706, CG32473-RB, fu, spoon, eag, CG6567, Boh2, HDAC1, drpr, CLS, tud, CG11125, twi,
ASPP, Caf1-55, Lmpt, mtSSB, CG10512, CG32473-RA, DnaJ-H-RB, Bdbt, ND-15, Sps1, SerT, Mp, crn, CG1910, Cdk4, CG42663, RalGPS, Pp4-19C, mh, CG4282, Alh, ben, cad, CG3308, Pi4KIIalpha-RB,
CG10898, Targ1, CG3294, mtsh, CG9896, Lamp1, p8, Tsp47F, aru, CG3961, CG41099, ZnT41F, CG8004, CG5611, Alp1, Sfp24F, sdt, CG5715, CG42372-RA, Vps13D, CG18135, ScsbetaA, cu, CycB, Hydr2,
park, CG8526, beat-IIIc, RabX6, CG32264-RE, CG30492, CG2701, Mat1, vrs, CG30389, l(1)G0320, mRpL22, CenG1A, EDTP, INPP5E, Pi4KIIalpha, vari, Phf7, Oseg1, CG3719, Arc1, cnn, Ptp4E, NitFhit, Bet1,
eIF3j, roh, RpS8, l(2)tid, rgn, wmd, Mlc-c, Ptx1, mRpL15, CG13124, bbx, Caf1-180-RB, CG4554, ETHR, Hsf, CG30122-RB, bi, bru-2-RE, bru2, CG11138-RC, rau, Megf8, simj, ND-B17, LManII,
CG42240-RA, east, Sse, robo2, mRpS5, scf, CG3376, dor, Psn, Cbp20, vret, TBC1D5, ppan, FucT6, Eip75B, Taf2, CG32687, porin, CG3097, Ptp61F, ScpX, CG10874-RB, NFAT, CG15356-RA, CG12945,
RpL27A, CG14985-RB, Sod3, Shab, GstE13, bys, tzn, mei-38, Vha44, CG11983, Sf3b1, DNAlig3, tna, CG33523-RD, Treh, Rab5, MED18, Usp10, Eip63E, CG10332, nsl1, Creld, kcc, Pdcd4, Ge-1,
B52, CG8613, Sesn, Polr1H, dnr1, CG14434, CG13367, pasi2, Cftr, Nhe1, CG6683, Nup50, l(3)82Fd-RQ, Nf1, RNASEK, CG14852, Cals, CG9150, CG5727, Dcr-2-RA, CrebB, retm, GLaz-RA, Camp, bark,
sub, Top3alpha, mRF1, CG13087-RA, CG33791-RB, msd1, CG9967, CG33484-RA, Tbca, drk, CG12290, Lsd-1, ATPsynC, Fkbp12, CG43113, Ae2, fus, haf, Not1-RE, CG17370-RC, oys, FLASH, CG8043, ATPsynD, ND-13B,
CG3548, BI-1, CG44286, Nuf2, cic, Pus10, HGTX, Uba1, Smyd5, CG13762-RB, Nprl3, frj, CG14990-RA, PolA1, DNApol-epsilon, DNApol-epsilon-RA, MED19, CG42238, Rad51D, vari-RB, Orc6, CG14855, Tusp-RC, CG14985, Dbp73D, Rubicon, dtn,
CG5742, mus101, Gbeta76C, CG10931, RpL37-1, LanB2, Nipped-A, Plzf, CG15386, mia-RB, Ndf, Kdm2, Rpp14b, stl, CG9932, CG13751, rumi, CG32579, CG1764, ATP8B, CG3104, Msh6, CG2747, unc, Tsp42Ee,
CG5275, edl, DCTN5-p25, smo, CG32194, Ankle2, Nmt, Sil1, tant, lolal, mahj, robo-RB, drn, SecS, CG8087, CG32700, ttk, PhKgamma-RA, CG1105, COX5B, CG42524, CG14688-RB, Spase25, CG42327, RIOK1,
CG4511, JMJD7, Vps15, Rho1, Psc, H15, Trc8, CG5861, sgll, Fit2, Nsf2, Drp1, MTF-1, Srp68, mrj, Cyp12b2, Ssadh, Agpat3, CG7970, bip2-RA, Tmem18, Tom20, bgcn, CG5114, rost,
wb-RB, scu, Mtmr6, Sobp, SLO2, CG5916, CG9331, CG6833, alpha-Man-IIb, Hs2st, CG31636-RA, CG17221, CG1571, dia, mTTF, AGBE, CG15211, ND-MWFE, tef, viaf, osy, smg, CalpA, CG9399, Rtnl1-RD,
Cka, His3.3A, brat, eIF2Bepsilon, Dronc, CG6231, ptc, Su(var)3-3, su(f), CG42240, Dys, CG17127-RA, Ada2a, CG34352-RA, CG8020, CG17636, dve, Drep2, RpS3A, CG14903, twit, CG2794, CG42382, Glycogenin-RB, Vta1,
Elp5, CG8545, Root, Chpf, CG10631, Ptp99A, Eip93F, CG34001-RA, Dcps, CG1172, ppk29, alphaSnap, fdl, CG17778, CG3808, KrT95D, CG5592, Deaf1, CG32813-RE, btd, Mtpalpha, CG6094, Ant2, Hmgs, CG31224,
CG10982, tacc-RE, CG33648, CG42239, CG10576, CG13748, mRpL42, Hacl, FER, CG7879, CG6340, prd1, La, Dll, Dbp21E2, CG11882, Sdhaf3, Srp14-RB, CG14135, CG6236, Cyp312a1, Hacd1, Art3, pall, CG5886,
CG6293, RpL14, Arc2, aux, fra, MED26, Pp2B-14D, CycD, Atf3, Paf-AHalpha, Nelf-E, Pbp49, Cth, CG1941, Orct, CG43135, tai, Blos4, pst, CG6994, E(bx), GABPI, sona, Zmynd8, Naa20A,
CG32264-RF, dx, Pfas, Idi, CG10561, Surf4, sol, CG14312, sdk, spir, cnc, Fbl6, CG30091, Myd88, ttv, Msp300, Cap-G, CG30273-RA, Tmf, CG42542, CG9281, aru-RA, CG11400, CG6854, Bmcp,
ps, Zn72D, Ent1, tsr, armi, Xe7, sti, Kyat, CG6878, PIG-Z, CG8600, Hsc70-3, CG14710, xit, lbk-RA, wech, Ctps, CG17977, eIF3k, RhoGEF4, alpha-Cat, toy, awd, Ekar, Haspin,
Sp1, Sclp, mud, Mekk1, CHES-1-like-RA, CG42810, CG16989, CG31789, kel, Tpi, fand, Rabex-5, GILT2, Rnp4F, CG32832, Nedd8, CG12659, Tep4, Dhc64C, Prosbeta7, ClC-b, CanB2, CycG, GrlHz, mav,
sm, dwg, TM4SF, Vang, l(3)73Ah, fok, SmD2, CG11178, CG30460-RA, hdly, Srrm1, Pde11, Rab19, wit, mge, CG9917, CG1316, Zwilch, Fen1, CG2321, CG17207, Dap160, TpnC73F, Regnase-1, tkv-RA,
Ho, lectin-28C, l(2)gl, CG4887, Lcp2, Hrb87F, CG12617, cnir-RA, orion, MYPT-75D, CG5339, Dlish, CG13605, Alas, thoc6, CG3420, hiw, Tsp42Ed, CG2310, spn-B, spen, Sf3a2, CG33228-RA, slpr, Mctp,
Agpat1, Tie, CG7857, Sar1, CG8924, Usp16-45, Manf, Pld, CG13813, CkIIalpha, CG13506, app, CG18491, Lst8, CG6330, EMC7, CG5828, CG4820, TfIIA-S, Spn27A, CG33056-RE, beta-Man, Mnr, PIG-H, Arfip,
tara, rt, Adck5, CG31038-RC, CstF50, l(3)07882, stg, sra, CG9837, tank, CG5953, Synj, mei-S332, ATbp, CG14657, CG32625, CG42307, Adgf-A2, bmm, Rbf, Aps, Mpp6, CG16888, RpL31, CG32576,
puf, 0670, mod(mdg4), PMCA, CG31100, CG30377, CG6044, CG7382, CG15375, Pk92B-RC, CG13891, Spn88Eb, Scamp, Arp5, CG4880, msl-3, SmF, Glut1, nahoda-RB, CG10365, CG8507, CG12107, mthl10, qsm, Elp2,
Rheb, Tsp97E, emp, Anp32a, her, Pop4, POLDIP2, CG14647, botv, Cep97, CG40191-RB, CG13203, CG11398, Gdi, ca, RpL15, RpS5b, Magi, sax-RA, unk, CG17002, dco, blow, CG33977-RA, Nap1,
CG43759, haf-RA, CG14907-RB, CG31869, CG4332, CG11071-RA, ppk5, MED4, CG12258, SC35, CG9265, Rab2, Elp6, CG33017, Nepl3, p190, ACAT, Rpn10, EndoA, Plp, LeuRS-m, gpp, rdog, Sema1a, CG8066,
Jra, CG3704, sima, Zyx, emc, mRpL40, CG8908, Tmep, CG3919, salr, CG44303, Leash, Gprk1, CG6961, Stip1, TBPH, CG3847, Cyp6d2, CG6282, koko-RF, CG10337, sff, Buffy, htt, Asx,
eIF3a, Alhambra, Cyp6v1, mrva, RhoBTB, CG1233, MESK2, nmdyn-D7, GstT3, Rpp14a, Rpn6, C3G, cdi-RA, wkd, TP53INP, su(sable), CG14777, mib1, CG2003, bru3, CG30392-RA, Idh, NaPi-III, CG42239-RA, Cerk,
CG9143, CG15267-RA, CtsK1, CG34242-RA, CG31121, IFT52, tou, PIG-O, CD98hc, CG8064, CG43072-RA, Pits, PlexB, DnaJ-H, PIG-L, CG7800, Sec20, Kul, Ctr9, CG33111, MFS10, CG11149, CG17568, PGS1, tsu,
Ets21C, Psa-RA, CG5445, Ugt303A1, CG17219, mamo, PRL-1, chk, CG10984-RB, Mettl3, Iswi, Rbp1-like, CG15771, Acadvl, Nepl8, Setd3, CG6891, COX5A, trn, tos, Poc1, Akt, Drice, crc, U2A,
CG2875, CG3842, Vha14-1, nonC, CG2077, CG11052, CG11779-RA, slow, CG14814-RA, scramb1, Psa-RC, CG4822, fs(1)Yb, Syx6, CG1572, meso18E, Dyrk2, CG6638, EMC2A, ey, CG18343, dlg1, mRpL16, Prp16, CG2246,
Zasp66, CtIP, Slu7, CG33995, Traf4, CG4476, Dnaaf5, dib, CG42404, Aduk, CG5555, Rap2l, HisCl1, CG40451-RA, CG14187, CG8765, CG11151, skd, tyf, TfIIA-L, CG13659, PH4alphaEFB, CG11357, Cyp1, CG11791,
mfas-RO, pyd, Ugt86Dh-RA, PolA2, CG14464, beta4GalNAcTA, Fhos, CG18476, Pvf1, beat-Ia, CG16896, dpr2, su(w[a]), CG13623, beta-PheRS, beta4GalT7, CG1902, CG8478, row, RpL8, Oatp74D, Ndc1, CG31041-RA, tna-RB, CG1146,
CG5921, mid, MESR6, mRpS10, Tl, plu, Usp7, CG43229, Actn, AstA-R1, crok, HIP, CG32782-RC, Fur1, CG8173, akirin, CG6479, CG7963, Exd2, RpL13A, CG6785, alphaTub67C, CG31381, CG6933, kdn,
GstD1, rut, temp, CG42268, hid, Syx18, dpr13, CG41128, E5, bves, mad2, MCU, CG8001, scyl, CG8837, pins, CG2767, CG3860, corn, CG18135-RA, CG11089, CG14207-RA, RhoGAP18B-RD, CG10462, obe,
unc-5, MED16, Rtc1, HisRS, CG34310, CG3552, CG4069, CG4949, CG2608, Gk2, UbcE2H, CG5731, Gip, AP-1gamma, scro, CG31522-RD, Pkc98E, Mob2, CG13698, Arc42, Pabp2, CCT8, CG5877, CG15249, Syx17,
RhoGAP93B, nudE, dap, Neb-cGP, Ccdc85, Nup44A, Syx13, CG3164, CG4733, Lcp9, Naus, AIMP2, Prim2, CG4269, Sps2, Smox, tal-2A, Xrcc2, CG43322, Rhau, CG4098, LRR, sdt-RB, CG13088, trx,
Pgant9, CG8155, CG3386, RpS23, Vml, Zip99C, CG9864, cdi, tun, CG17186, nej, whd, Dpm3, CG43693, Cp110, Jarid2, CG17646, RhoGAP71E, Nadsyn, ND-30, Art7, CG17612, RpL12, Hap40, Octbeta2R
